# Impaired intellectual development, anterior maxillary protrusion, and strabismus

Organism: Homo sapiens
Source: Rat Genome Database disease ontology annotations
Evidence codes: IAGP association of genotype and phenotype

Genes annotated directly (1):
- SOBP (sine oculis binding protein homolog): IAGP from ClinVar; IAGP from OMIM; IAGP from ClinVar PMID:25741868

Identifier: DOID:9004901
Synonyms: INTELLECTUAL DISABILITY, ANTERIOR MAXILLARY PROTRUSION, AND STRABISMUS; MENTAL RETARDATION, ANTERIOR MAXILLARY PROTRUSION, AND STRABISMUS; MRAMS; SOBP-RELATED CONDITION
Parent terms: is a intellectual disability; is a strabismus; is a Jaw Abnormalities
